# inward rectifier potassium channel complex

Organism: Sus scrofa
Source: Gene Ontology annotations
Aspect: cellular component
Evidence codes: IEA electronic annotation

A protein complex which is capable of inward rectifier potassium channel activity.

Genes annotated directly: part of, IEA (5):
KCNJ5, KCNJ9, KCNH2, KCNK1, KCNJ3

Identifier: GO:1902937
Parent terms: is a voltage-gated potassium channel complex
